Organism: Homo sapiens
Source: Harmonizome dataset DepMap CRISPR Gene Dependency
Set type: cell line
Association: gene-cell line associations by sensitivity of cell line to gene knockdown
Measurement: relative cell proliferation

Genes (1133):
IL18R1, QTMAN, HBB, NAA11, FMN1, RFX6, ASB15, OR4K14, MSX2, HIF3A, OSR2, ANKDD1B, THRB, DPY19L3, XG, ARL14EPL, TMC5, LRCH2, LGI2, CYP2S1, HELZ2, CPEB4, KCTD4, SLC35A5, DUSP19,
SNRPN, AMACR, NUAK1, KLF4, CELF6, TNNC2, NKX3-2, EFNA2, CNNM2, GNG4, ARV1, ULBP3, ST6GALNAC3, SERPINB5, OSGEPL1, NRK, C8B, HOGA1, RAET1G, ZNF48, ATF7IP2, CORO2A, FAM131A, TNNT1, MAP3K1,
CLEC4A, HTATIP2, PCDHB11, ST7L, HSD17B7, MGAT4B, PPP1R42, ZBTB24, RHOV, GSG1, ADGRE2, EIF4G3, VIPR1, CHAT, ZFP28, TFAP2E, NALCN, NEDD9, PGR, CTHRC1, NT5C3A, RAB6B, TIAM1, TMEM59, TDRD10,
ARK2N, PPARG, KATNA1, H1-10, PLXDC1, HSPB1, NRIP1, MID2, UGGT2, VGLL1, SLC35F3, KCNMB4, TMEM67, LIM2, TUBB1, CHCT1, ZNF600, CCR1, EID2B, ANKRD53, LPO, ZNF106, MROH2B, ATN1, ABHD17C,
ASCL4, CCDC138, ANKRD31, F2, RGSL1, TSPAN18, ENTPD4, CFI, SMOC2, PPP2R5A, PORCN, C5AR1, GHSR, CLVS1, NLRP10, TXNDC5, H6PD, GJA5, KIF13A, MARCHF10, FOXR1, ATG13, CPLANE2, ABHD16A, DEFB132,
PGRMC1, KLK13, UCK2, VPREB1, SEPTIN6, MGP, TNRC6A, HDIP1, TMEM59L, NR2C1, PLAGL1, MAPK8IP1, HDAC7, FERD3L, TMEM65, TRAF3IP2, SLFN11, ARFGEF1, VSIG1, UBL7, SLC25A37, ADGRA3, NIF3L1, SLC16A6, BHMT,
ZDHHC7, HMMR, C10orf62, ZC3H12A, ABCA12, PEX19, RAPGEF2, KIR2DL4, ACOX2, PRRT4, LDLRAD3, PRSS38, PRLHR, FAP, CHP1, ZNF785, DSP, CDKL4, COL11A2, GZMB, TMEM63A, FAM78B, CCDC150, C11orf91, SQLE,
EDARADD, GALNT2, LIME1, PCDH19, OR2AG1, XIRP2, GCM2, IRX6, ITPKC, SLC16A9, CTDSPL2, RAVER2, SUN3, RAB11FIP5, TAS2R31, ANO5, GMFB, ITPR3, KCTD18, OR52M1, ZACN, FBXO3, KLK2, USP20, CAPNS1,
IL20RA, SFXN4, ASAH2, ABHD2, EXD2, OSBPL9, PHF20L1, ERCC8, PPIP5K1, VPS26C, ST7, IL31RA, C8orf88, CTSF, CCDC181, AMMECR1L, CD70, REEP5, PPARA, ECPAS, GABRA5, IFT43, EFCC1, PBRM1, MIDEAS,
ULBP1, RBM34, ITM2B, TRIM4, IER5L, TMEM144, CRISPLD2, PLEKHG7, SPAST, LMTK2, AMMECR1, OR1E1, TEK, EID2, DGKE, ST3GAL2, GJB2, ZNF706, NRCAM, AGT, PCBD2, C6orf52, SGTA, B3GAT1, TMEM126A,
BPNT2, SPARC, EXO1, AP1S1, GCDH, REV1, NEK9, TRAPPC6A, ATP11B, SEC14L4, TMEM132A, WWOX, FAM219A, IL1RAP, ZNF75A, NAV1, ENPP6, NKX6-1, IL23A, ATOH8, IGSF6, SGCE, XDH, ANGEL2, SLC22A13,
ZKSCAN7, IQCC, ADORA2A, HELZ, OR10H2, CLU, LIN7C, CKM, PROM1, USH1C, ZNF608, FXYD1, FILIP1, USP50, GBP1, MS4A4A, ARSJ, SERPINB13, MBD3, TSNAX, RHOBTB2, ADGRV1, RSPRY1, MBD4, ADSS1,
GP9, CLPP, CNGA4, MACF1, SH3TC2, ZNF70, POGLUT2, C17orf75, NR0B2, VCAN, PARD3, DIS3L, PIGX, MEST, C5orf46, SCP2, KHDRBS1, ZNF845, FUT3, ZC3H14, SLC38A5, DBNDD2, PPP4R3A, EPB41, TRPM2,
GRB14, GPR173, BDNF, LETMD1, DCST2, JADE3, LRIF1, RAI14, PRKCI, SLC28A2, GBP6, CCDC62, HES3, NKX2-3, SPIN4, TM9SF4, GMNC, TM9SF1, CRTAP, RASA4B, TMCC3, GRIN3A, RHOG, NKD1, OR2B3,
KLC3, SNX31, SPATA3, LORICRIN, OR51G2, PLEKHB1, SP2, HAS3, QRFPR, JAML, ST8SIA3, LAMP2, SEMA3E, FZD9, MAP3K2, TFAP2C, SESTD1, NR4A2, RARB, NBL1, ABCG2, SCOC, SLC35F2, PHF10, ZNF799,
RFPL4B, MTRFR, HTR2B, TTN, CTNNA2, HOXD10, PCSK7, MS4A6E, STYK1, TXNDC11, LOXL2, APP, MALL, KLHL1, ATP11A, OR52J3, DRG1, RD3, EIF4E3, DCST1, FEZF2, TTC13, TMEM101, DCAF4L2, PNOC,
MAMSTR, ASAH1, SLC35H1, DST, TEKT5, KIF26B, IRF3, HABP4, CYBB, UGT3A1, PDE4B, C2orf42, HTR1F, ZNF428, MTCH1, CRIP1, LINGO1, MARF1, TP53BP2, RMND5B, SH3BGRL3, KLHL13, TNNC1, ERCC5, CYP27B1,
BEX3, TNFRSF10B, PAK3, UBA7, ZNF660, AHSP, WDFY3, CTXN1, CABP1, PIGS, OR52K1, PIP4K2A, KANK3, ROPN1L, BPHL, PIN1, SOX12, XPNPEP3, TLE1, RETREG3, ECHDC2, ZNF768, OR5J2, NUP62CL, DMAC1,
DEFB127, ZNF280C, RMDN2, SPINT2, KRTAP4-6, FNDC4, GRK6, MIPOL1, RNF135, NCOA6, DIABLO, PIP4P1, ATAD1, BCAP29, TMEM234, KLHL10, AZIN2, KDM4D, H4C3, EVI5L, TPM1, ZC3H12B, FBN2, TRARG1, TIMP4,
ZC3HC1, CORO1C, TCN1, CNBP, PLSCR5, SPR, BCAT1, MMRN1, CYP2D6, MTMR6, HECW1, PHLDB2, TATDN3, KIAA0408, SAXO2, ATP6V1E2, OTUD6A, SRA1, XXYLT1, SIGLEC1, KIF21A, SAMD5, ARMCX4, TSHZ2, GALNT5,
PDSS2, FAT2, KLHDC10, SLC6A14, C2orf69, SPINK8, ZNF35, CCDC182, C6orf132, LZTS1, TXNL1, UBE4B, PRMT9, QNG1, LMBRD1, RPE65, NPRL2, C3orf22, DKK2, CNNM1, CCL11, P3H1, CCDC28B, FGD3, PPFIA2,
OR5H6, RIC3, TRIM9, SCAND1, NPS, EPCAM, EXOC4, PRR15, SNX24, ZNF10, PEX1, SMCHD1, SFRP2, CD22, ZNF627, PPM1N, MAST1, SEMA6B, MALSU1, CLPSL2, ZNF727, PRDM16, CCDC69, RBM27, AKTIP,
PPT2, HROB, ANKRD23, ACTRT1, EIF1B, BLID, PIM2, NXPE4, PRAMEF4, ZNF155, FADS3, PCDHA3, DAP, ADAM19, ERICH1, ZNF177, OR6C2, TAS2R60, OXSR1, SCGN, REPS1, FIBP, ALKAL1, HIBADH, ADCY2,
C19orf81, SRPX2, MB21D2, SLC9A3, C1QL2, BPIFB2, RXRA, MRPL1, PTH2, HLA-DOB, RFX8, CLCNKA, ETNPPL, TRIM71, CHRNA10, ACRV1, STX6, EDEM3, BLZF1, CTRB2, PPM1J, SHE, SRMS, FAM76B, NANOGNB,
TECR, CACNB2, C11orf52, SHISAL2A, OR13A1, ARSA, FHL1, CTNNB1, EHBP1, ANKRD34A, MED12L, LRRC10, PAQR9, GSPT2, CLDN10, POLR3GL, TRIM29, CD82, MYO5C, TMEM231, PTCD2, ZNF227, SLC17A3, NETO1, NEK7,
LILRB1, NTPCR, NYAP2, OR10A3, PAGR1, C5orf24, OR8U1, DECR2, ASB8, ZNF571, FUNDC1, OR8B2, PHF19, CHRNA1, ZBTB38, OR4D10, MLH3, KRTAP3-3, DOK5, DYTN, TCEAL4, MT1HL1, WIF1, ASB6, ZDHHC11,
SWSAP1, RMND1, CFAP77, PEBP4, PNMA8B, SFXN5, DMRTA1, CEP152, HELB, SLC17A8, NEMP2, SOWAHA, AHRR, SPACA1, RIPK4, OR8K5, COG5, TOR1AIP2, STX10, ZIM2, ARHGAP29, KIR3DL2, RNF43, SOCS1, PBX3,
PPP1R12C, SIGLEC8, MAGEB5, HAPLN4, MIF4GD, GSDMC, THAP6, ATP10D, GPRC5B, GABRR2, REST, KCNH3, CYP4B1, LY6E, OR10G8, ZNF79, NLRP4, TAS1R2, ACTL7A, ARL6IP1, SH2D4B, XAGE3, OR51L1, CCDC51, CDKAL1,
LRRC38, GPS2, PTMS, BTN3A1, GLRA3, DYRK1A, KAZALD1, NOSIP, BPIFB1, EBAG9, CHRNA4, LAPTM5, EVA1C, PAMR1, MRGPRX3, LGI1, COL9A3, RPTN, MT1M, LRRTM3, SHROOM3, WDR54, MPV17L2, ZNF726, ZMYM4,
MTMR14, ALKBH7, LYRM1, SC5D, PSPC1, OR10K1, FOXRED1, SPTBN2, MAP4K1, WIPI2, UBXN2A, ST8SIA6, STAC, HDAC9, PLCE1, COL4A6, PAGE2, SPAG4, CCDC14, POU3F3, ZNF14, TIMMDC1, ACP2, DEFA4, CCL4,
DRP2, USP47, VCPKMT, PSMF1, SLC13A1, AOPEP, CRHR2, PAIP2, RNF213, EIF2A, PPP1R37, FOXN1, METTL2A, MACROH2A2, ZSWIM7, BEST3, SETX, HHIPL2, SGSH, ZNF320, THSD4, ABLIM3, HK1, ZDHHC13, SACK1D,
RALY, CENPF, BOD1L2, MAGEC1, ZNF561, ERO1A, STK36, VWDE, CTNNA3, MAGEA12, STAC3, TRIM45, DYNLRB2, FCRLB, CABP7, FUT2, NDUFAF6, RXFP3, NTAN1, PSMA8, NDUFA5, BGLAP, OR2B6, PGAP3, SMURF1,
YY2, TRMT61B, SLC30A9, PLP2, ENAH, PRAM1, FFAR2, MCF2L, OR5AK2, ECM1, APOO, NREP, KRT4, EHD2, EFS, CIC, NRGN, NRAS, FDFT1, ACTA1, COX18, CBL, NDUFAF4, HNRNPD, FBXW4,
ARHGAP12, GBA2, OR8B3, FRMPD2, CADM3, PHEX, RNF181, TMEM185B, NDUFA12, RALGPS1, APBB2, CACNA1I, TIPE1, CLEC1A, FLRT2, DIS3L2, TAOK3, PRKX, ZFP37, KIFC2, OBSL1, WASHC3, PPME1, CPA4, TANGO2,
PARP16, SPHK1, ZNF552, SORBS2, NPY5R, CDK2AP1, HP1BP3, NINJ1, LRGUK, HTRA3, C19orf67, NRG2, IGFBPL1, SYNPO2, GOLM2, ARHGAP6, FKBP15, TRIP13, IL11RA, CHRM5, ICAM3, UNC45B, RASGEF1B, LINGO2, CSN3,
RBM15, NDUFS3, DDB2, STOML2, CLK4, CALHM4, MTX1, KDSR, AAK1, BMAL1, MLXIPL, PRKCH, ESD, DHTKD1, CA9, PIGG, PEAK1, CRCT1, KMT2C, CCN5, HOXD1, ACSM4, GRM6, CCNDBP1, SCO1,
CIMIP4, FKBP4, FUCA1, GLIS1, ZNF326, C22orf39, CARS2, OPRK1, SLC25A36, METTL2B, NIPA1, IRF2BP1, DCHS2, POMK, GORAB, ELOVL1, HYLS1, ANOS1, AQP1, TBC1D24, PSMD9, SAMHD1, PXMP2, GCSH, NDUFAF7,
DNAJC30, FYB2, KCNIP1, GGH, CERT1, TMEM184C, CASQ1, SYN1, DNAJC12, CLDN6, FOXF2, CES4A, IGFL4, ATAD2B, C1QTNF8, PPP1R1B, ACYP2, NDUFB11, METTL27, NTN4, MSTN, SECISBP2, PLIN2, TEX13B, CDH5,
H2AC25, RIN1, TPSD1, THRAP3, SCO2, LAG3, TRDMT1, MRPL44, CYP4X1, MLC1, NAA16, GALM, GCLM, BRCA2, POU5F1, DIRAS2, KIAA1210, RPL41, RRP36, ZFP36L2, ZNF609, NOD1, BCL6B, MIIP, DCX,
COQ8B, PRTG, GAB2, POLH, PSTPIP1, XBP1, MYL2, TF, PAN3, PPL, FCGR2B, CYP1B1, MIEF1, GYPE, CD34, SLC46A2, SCARF1, SACK1F, BLMH, PI4K2A, OLFML2A, SIK2, CENPX, RPUSD2, PARP3,
CC2D1A, ETHE1, MRPL40, MAP4K3, FANCM, SCN1A, CADM2, CCDC142, CYTH2, PABIR1, CCDC38, LMNB1, CHAC2, USP32, IL11, ASCC1, MACROD2, ELF4, FBXO47, CA8, TECRL, ETFB, ALKBH5, ZNF18, NAGPA,
SLC39A13, ADM, YWHAG, POLR2M, DRGX, ZNF841, CEP126, OR1L1, OXNAD1, ARG2, PDGFC, AHSA1, BARX1, PIGY, OR2J3, SCML1, MIB2, ADH6, PGK2, CEP97, PTPRCAP, KCNK2, SHARPIN, VMO1, PDZD11,
BRD3, ZNF410, CEP350, PAOX, LSM1, SETD6, RRAGB, PCSK2, RLIM, OR5M9, MYL12A, SLFNL1, PPIL3, YAP1, MYADM, PLEKHB2, NFIL3, CDH13, CAPN2, ZNF606, KNTC1, F9, CD226, IL12RB2, TAS2R19,
SMIM3, CEP72, CTSE, F10, SHISA9, GPR150, RGL2, ACTN1, LGALS9B, TDRD9, BAHD1, NLRP11, MTRF1L, FAM78A, ATP5MC3, MYH15, BTBD8, COX10, KRT83, RPGRIP1, HBQ1, DEFB135, CLEC2A, NIPBL, CSDE1,
TEAD2, F8, SLC4A1AP, GATAD2A, COMMD2, IRGQ, TSPAN16, PMFBP1, GGT7, GABRA2, APOBEC3A, DAPK3, S100A3, CKS2, AGMO, OR1A2, NUAK2, SCFD2, CYBRD1, PREPL, GPR20, SETD9, MT1A, NTMT2, EVC2,
RHEBL1, TAF5L, RBM24, FOXP2, HES4, SOAT1, CARD16, FCAR

Gene list: HT1197
Link: https://depmap.org/portal/cell_line/ACH-000547
